# 16912200-Table2

Organism: Homo sapiens
Source: Harmonizome dataset GeneSigDB Published Gene Signatures
Set type: PubMedID
Association: gene-PubMedID associations by PubMedID of publication reporting gene signature
Measurement: association by data aggregation

Genes (42):
- ACTN1 (actinin alpha 1)
- ANXA5 (annexin A5)
- ATP2A2 (ATPase sarcoplasmic/endoplasmic reticulum Ca2+ transporting 2)
- ATP5MC3 (ATP synthase membrane subunit c locus 3)
- BASP1 (brain abundant membrane attached signal protein 1)
- CFB (complement factor B)
- COL5A1 (collagen type V alpha 1 chain)
- COX6B2 (cytochrome c oxidase subunit 6B2)
- CSNK1E (casein kinase 1 epsilon)
- CYP1B1 (cytochrome P450 family 1 subfamily B member 1)
- H3-3A (H3.3 histone A)
- HLA-DPB1 (major histocompatibility complex, class II, DP beta 1)
- IDH1 (isocitrate dehydrogenase (NADP(+)) 1)
- IGKC (immunoglobulin kappa constant)
- INHBA (inhibin subunit beta A)
- IVNS1ABP (influenza virus NS1A binding protein)
- KRT14 (keratin 14)
- LGALS1 (galectin 1)
- LOXL2 (lysyl oxidase like 2)
- MACF1 (microtubule actin crosslinking factor 1)
- MMP2 (matrix metallopeptidase 2)
- MTCH1 (mitochondrial carrier 1)
- NUP54 (nucleoporin 54)
- PHF8 (PHD finger protein 8)
- PLEC (plectin)
- PLOD2 (procollagen-lysine,2-oxoglutarate 5-dioxygenase 2)
- PLXNA1 (plexin A1)
- PRSS23 (serine protease 23)
- RBMXL1 (RBMX like 1)
- SFN (stratifin)
- SLC35E2A (solute carrier family 35 member E2A (pseudogene))
- SMOX (spermine oxidase)
- SYK (spleen associated tyrosine kinase)
- TAX1BP3 (Tax1 binding protein 3)
- TCEAL4 (transcription elongation factor A like 4)
- TCF3 (transcription factor 3)
- TGFBI (transforming growth factor beta induced)
- TP53BP1 (tumor protein p53 binding protein 1)
- TSHZ3 (teashirt zinc finger homeobox 3)
- VRK1 (VRK serine/threonine kinase 1)
- WHR1 (winged helix repair factor 1)
- WWP1 (WW domain containing E3 ubiquitin protein ligase 1)

Study: PMID:16912200
Link: http://genesigdb.org/genesigdb/signaturedetail.jsp?signatureId=16912200-Table2
